Gene set: kif3b
Organism: Homo sapiens
Source: Harmonizome dataset GeneRIF Biological Term Annotations
Set type: biological term
Association: gene-biological term associations from literature-supported statements describing functions of genes
Measurement: association by literature curation
kinesin family member 3B. The protein encoded by this gene acts as a heterodimer with kinesin family member 3A to aid in chromosome movement during mitosis and meiosis. The encoded protein is a plus end-directed microtubule motor and can interact with the SMC3 subunit of the cohesin complex. In addition, the encoded protein may be involved in the intracellular movement of membranous organelles. This protein and kinesin family member 3A form the kinesin II subfamily of the kinesin superfamily. [provided by RefSeq, Jul 2008] (NCBI Entrez Gene Database, 9371)

Genes (3):
- CLCN5 (Cl-/H+ antiporter 5)
- KIF3B (kinesin family member 3B)
- SLC4A1 (solute carrier family 4 member 1 (Diego blood group))
